Organism: Homo sapiens
Source: Harmonizome dataset OMIM Gene-Disease Associations
Set type: phenotype
Association: gene-phenotype associations by literature evidence for phenotype-causing gene mutations
Measurement: association by literature curation

Genes (1):
- CANT1 (calcium activated nucleotidase 1)

Gene set: desbuquois dysplasia
Desbuquois syndrome (DBQD) is an osteochondrodysplasia characterized by severe micromelic dwarfism, facial dysmorphism, joint laxity, multiple dislocations, vertebral and metaphyseal abnormalities and advanced carpotarsal ossification. Two forms have been distinguished on the basis of the presence (type 1) or the absence (type 2) of characteristic hand anomalies. (Orphanet Rare Disease Ontology, Orphanet_1425)
Link: http://www.omim.org/entry/251450
